Organism: Rattus norvegicus
Source: Gene Ontology annotations
Aspect: biological process
Evidence codes: ISO sequence orthology

Genes annotated directly: acts upstream of or within, ISO (4):
- Gbp1 (guanylate binding protein 1)
- Gbp2 (guanylate binding protein 2)
- Gbp4 (guanylate binding protein 4)
- Gbp7 (guanylate binding protein 7)

Shown not to apply (1):
- Hspd1 (heat shock protein family D (Hsp60) member 1): involved in, ISO

Further genes annotated to more specific terms (6):
- Ace2 (angiotensin converting enzyme 2)
- Clec4m (C-type lectin domain family 4 member M)
- Gas6 (growth arrest specific 6)
- Grm1 (glutamate metabotropic receptor 1)
- Hsp90ab1 (heat shock protein 90 alpha family class B member 1)
- Lrrc15 (leucine rich repeat containing 15)

GO term: adhesion of symbiont to host
The attachment of a symbiont to its host via either adhesion molecules, general stickiness, or other mechanisms. The host is defined as the larger of the organisms involved in a symbiotic interaction.
Identifier: GO:0044406
Synonyms: adhesion to other organism involved in symbiotic interaction
Parent terms: is a biological process involved in interaction with host
Child terms with annotated genes: adhesion of symbiont to host cell (6)
